autosomal recessive osteopetrosis 3
Rattus norvegicus, Rat Genome Database disease ontology annotations

An osteopetrosis characterized by autosomal recessive inheritance that has material basis in homozygous or compound heterozygous mutation in the CA2 gene on chromosome 8q21.

Identifier: DOID:0110941
Synonyms: autosomal recessive osteopetrosis 3 with renal tubular acidosis; carbonic anhydrase 2 deficiency; carbonic anhydrase II deficiency; Guibaud Vainsel syndrome; marble brain disease; OPTB3
Parent terms: is a autosomal recessive disease; is a osteopetrosis; is a renal tubular acidosis; is a urea cycle disorder
Evidence codes: ISO sequence orthology; ISS sequence or structural similarity

Genes annotated directly (1):
- Ca2 (carbonic anhydrase 2): ISO from CTD; ISO from OMIM; ISO from ClinVar PMID:15300855; 1 more
